organelle transport along microtubule (GO:0072384)
Mus musculus, miEAA, GO Annotations indirect mature

microRNAs (20):
- mmu-miR-124-3p
- mmu-miR-129-5p
- mmu-miR-133a-3p
- mmu-miR-149-5p
- mmu-miR-185-5p
- mmu-miR-19b-3p
- mmu-miR-1a-3p
- mmu-miR-301b-3p
- mmu-miR-3064-5p
- mmu-miR-3085-3p
- mmu-miR-3087-3p
- mmu-miR-3112-5p
- mmu-miR-330-5p
- mmu-miR-340-5p
- mmu-miR-3470b
- mmu-miR-3473a
- mmu-miR-376c-3p
- mmu-miR-541-5p
- mmu-miR-7b-5p
- mmu-miR-882
